PMC7757044 F1
Homo sapiens, Enrichr library PFOCR Pathways 2023

Study: PMC7757044
Set type: genes read from a pathway figure of a published paper
Resource: https://pfocr.wikipathways.org/

Genes (18):
- ULK2 (unc-51 like autophagy activating kinase 2)
- VAMP7 (vesicle associated membrane protein 7)
- MTOR (mechanistic target of rapamycin kinase)
- STX17 (syntaxin 17)
- ATG10 (autophagy related 10)
- ULK1 (unc-51 like autophagy activating kinase 1)
- ATG101 (autophagy related 101)
- ATG3 (autophagy related 3)
- SIRT1 (sirtuin 1)
- BCL2 (BCL2 apoptosis regulator)
- ATG5 (autophagy related 5)
- LAMP2 (lysosome associated membrane protein 2)
- ATG7 (autophagy related 7)
- ATG12 (autophagy related 12)
- ATG13 (autophagy related 13)
- VAMP8 (vesicle associated membrane protein 8)
- UVRAG (UV radiation resistance associated)
- AMBRA1 (autophagy and beclin 1 regulator 1)
